Transcription factor: ZNF708 (zinc finger protein 708)
Species: Homo sapiens
Database: ChEA3 tissue library, other lower GI
Content: genes co-expressed with the factor in samples of this tissue

Co-expressed genes (300):
ZNF14, SCAF11, CARF, ZNF107, ZNF680, ZNF493, ALG10B, CTD-2245F17.3, EFCAB7, ZFYVE16, ZNF441, CEP85L, CBR4, DHX36, ZNF780B, AEBP2, TAS2R20, E2F5, EFCAB13, ZNF37BP, PHIP, ZNF254, KLHL28, CTDSPL2, AACSP1,
ZMYM5, N4BP2L2, ASB4, PTPN4, CHORDC1, ZNF721, TAS2R14, VPS50, CEP43, ZNF43, DNAJB14, PDE6C, AC007000.10, EIF4E, GEN1, MRPL42, ZNF37A, ZNF443, DGKH, PHC3, TRIM33, GPR180, ZNF737, PTAR1, MIER1,
TRNT1, KRR1P1, FSD1L, ZNF736, NRG4, ZNF572, PHF6, SMC5, SOCS4, LARP4, CCDC66, PIAS2, CHML, RBM41, RP3-382I10.7, NPIPB9, SAMD3, ATRX, KATNBL1, SEPTIN14, ZNF626, TYW5, BNIP3P26, FZD3, RFX3,
KANSL1L, BCLAF1, TVP23B, ZMYM1, IFT80, G2E3, MAP3K2, MTX3, INSL4, UBA6, GGNBP1, ICE2, GTPBP10, ANGEL2, RP11-474D14.2, NUFIP2, SMC6, ZBTB41, SPATA6, ZBTB44, DDX6, ZNF197, RP11-64D22.1, FAM76B, ZFAND4,
ZNF117, RP11-255H23.2, LECT2, RBAK, ZNF24, MRE11, AC026348.1, CLK4, AL596220.1, ZNF93, ZNF678, SMARCAD1, ZNF654, SFPQ, CACUL1, TRIM23, PPIP5K2, RUFY2, KRIT1, POLI, ZNF595, STAM2, ZDHHC17, PFN1P2, DNM1L,
VNN3P, ZNF17, RP11-526D8.11, RP11-586E1.1, APPL1, TIGD7, RNF138, CLHC1, ALG6, HOOK3, PUS7L, DNTTIP2, ZMYM6, GPR137C, CRYZP1, KRABD5, TMEM33, DCAF17, PTBP2, INTS2, ZDHHC21, CHIC1, TMEM106B, ZNF510, CARNMT1,
MYSM1, ZNF841, ZNF354C, TASOR, HYCC2, SNX14, U2SURP, REST, RP11-995C19.2, RASA2, FGFR1OP2, PRPF40A, CDH12P2, RBM12B, RBM26, SLC68A2P, TRIM13, GPR135, ELMOD2, ZNF253, CUL5, AC008914.1, ZNF92, UBN2, TEX35,
ZNF33A, ZNF100, SPDYA, ZBED8, USP45, OTUD6B, CEP83, RPS6KB1, TRAPPC6B, ZNF85, ZNF709, RPE, RC3H1, DCUN1D1, ZNF326, EMC2, ZKSCAN1, OR11A1, ERI1, KATNAL1, HNRNPU, SENP6, ZNF420, UBE2W, TDRD6,
ZBTB11, RICTOR, RP13-210D15.8, CEPT1, SP4, ZBTB37, MTBP, TLCD4-RWDD3, LTN1, CTD-2623N2.3, GXYLT1, ZPBP2, SUV39H2, RUFY3, SLC25A36, ZNF770, NHLRC2, POLE2, YIPF6, TRUB1, CATSPERE, PCMTD1, ZNF780A, ORC2, DZIP3,
CCNJ, MOB1B, ETAA1, BLZF1, SLC30A7, ZNF248, PPM1L, DCAF16, SNX16, PAN3, CASD1, MTMR7, EIF4EP1, GTF2H2, ZNF670, SLC25A40, THOC2, S100PBP, RP1-224A6.8, PCDHB12, TTC14, CCNT2, ANKRD61, KRR1, UFM1,
ZNF214, WFDC11, BNIP3P17, TUBE1, PCNX4, CLOCK, LRRC40, DPY19L2P1, GNPDA2, ZNF799, TIA1, JMY, ZMYM2, RP11-192M23.1, ZBTB6, IPO11, RP1-290F12.3, WHAMMP2, WDR35, ERGIC2, NKTR, ZNF207, SPATA2P1, PGGT1B, MARCHF7,
SPCS3, SYNCRIP, EPM2AIP1, GYPE, KLHL7, CHD1, YOD1, KCNV1, THNSL1, RP11-210N13.1, DDHD2, SLFN12, POT1, ZNF439, USP37, FMR1, TTC33, FBXO22, HTRA4, PRORP, SNRNP48, HAUS6, HACE1, ZBTB33, KLHL24
